# regulation of cell fate commitment (GO:0010453)

Organism: Caenorhabditis elegans
Source: WormEnrichr library Coexpression Predicted GO Biological Process 2018
Set type: genes predicted for the term from their co-expression with genes already linked to it

Genes (159):
epc-1 mig-15 ceh-27 goa-1 pros-1 cdc-25.2 lrch-1 spat-3 egl-46 ldb-1 sax-3 lin-10 efn-2 ebax-1 hst-3.2 cls-3 unc-62 dsh-1 dpy-27 wnk-1 let-526 syd-2 marc-4 sdn-1 pbrm-1
aqp-2 ags-3 gpb-1 rabr-1 dpy-17 tol-1 cfz-2 unc-6 dgn-1 ftt-2 ptrn-1 lin-66 eya-1 let-607 apl-1 cnt-2 nhr-25 vab-3 pptr-1 atf-2 cwn-2 daf-3 mec-8 klp-20 pqn-80
epg-7 magi-1 hbl-1 mbk-2 unc-129 dct-1 swsn-1 zfp-1 cdc-14 ham-2 src-1 toca-1 bet-1 ptp-3 egl-30 dpy-22 ceh-32 alg-2 myrf-2 C56E6.2 nsy-1 syg-2 lgl-1 ksr-1 cbp-1
zag-1 mig-10 ttx-1 cst-1 ced-11 pha-4 lin-59 alg-1 daf-19 puf-9 asd-1 ddr-1 sor-1 sup-37 lit-1 kal-1 nab-1 sup-12 elt-6 obr-3 casc-3 lin-17 cam-1 daf-1 hmr-1
gldi-4 cki-1 nono-1 flh-2 madd-2 cog-1 sup-26 rho-1 unc-34 ceh-20 C17H11.6 jmjd-2 elks-1 chd-3 dyb-1 grdn-1 ain-2 let-19 pkn-1 ten-1 spc-1 zfp-3 crb-1 mig-2 fox-1
vab-23 sma-9 Y67D8C.9 dlg-1 F47G4.4 ceh-6 nsy-4 coh-1 mig-13 gei-4 F14B4.1 plx-2 sam-10 jmjd-3.1 unc-73 afd-1 egl-5 tlp-1 eat-16 set-16 unc-70 hlh-2 egl-27 ajm-1 exc-4
pac-1 plr-1 sop-2 efn-4 unc-84 mab-20 dot-1.1 shn-1 dys-1
